Gene set: Eye Abnormalities
Species: Homo sapiens
Database: Enrichr library DisGeNET
Set type: genes associated with a disease
Resource: https://www.disgenet.org

Genes (41):
MAB21L2, CECR, EGFLAM, SOX2, SIX6, PAX6, SIPA1L3, VSX1, TGFB2, FREM1, OFCC1, GCH1, BMPR1B, PITX2, TFAP2A, NEU1, OTX2, POMT1, SHH, RBP4, CRPPA, IFT122, SRD5A3, NDST1, DAG1,
APC, NF2, LAMB2, MAPT, GDF6, JAG1, NR2E1, APAF1, STRA6, SLC7A14, SH3PXD2B, POMGNT1, TGFBR2, EGF, BMPR1A, RPS7
